Organism: Rattus norvegicus
Source: Rat Genome Database disease ontology annotations
Evidence codes: ISO sequence orthology

Genes annotated directly (1):
- Bap1 (BRCA1 associated deubiquitinase 1): ISO from OMIM; ISO from ClinVar PMID:1189319; ISO from ClinVar PMID:16199547

Disease: Tumor Predisposition Syndrome 1
This is a condition in which individuals carrying heterozygous BAP1 mutations are at high-risk for the development of a variety of tumors.
Identifier: DOID:9002089
Synonyms: BAP1 Cancer Syndrome; BAP1-RELATED TUMOR PREDISPOSITION SYNDROME; BAP1 TUMOR PREDISPOSITION SYNDROME
Parent terms: is a Tumor Predisposition Syndrome
